Gene list: cd14
Species: Homo sapiens
Database: Harmonizome dataset GeneRIF Biological Term Annotations
Description: CD14 molecule. The protein encoded by this gene is a surface antigen that is preferentially expressed on monocytes/macrophages. It cooperates with other proteins to mediate the innate immune response to bacterial lipopolysaccharide. Alternative splicing results in multiple transcript variants encoding the same protein. [provided by RefSeq, Mar 2010] (NCBI Entrez Gene Database, 929)
Set type: biological term
Association: gene-biological term associations from literature-supported statements describing functions of genes
Measurement: association by literature curation

Genes (121):
CCL2, MAPK1, LBP, AIRE, TLR9, LTB, PDGFB, TLR1, RELA, IL4R, TLR6, C3, LRP1, CD47, ITGB2, MAF, TLR2, PRKACA, TSLP, IL33, CRP, IFNG, PIK3CG, MICA, TXN,
PRLR, CXCR3, IL18, CX3CR1, OSM, NCAM1, JUN, MAPK14, CD36, KIR2DL4, C5, CXCL8, HLA-G, CD200, SLC5A1, FSTL1, CXCL1, IL6, CXCL5, DIAPH1, LALBA, SMPD1, CXCR4, GPNMB, CAMP,
ANG, ITGAM, SERPINE1, CD34, CCL3, ADIPOQ, HBA1, ALCAM, AKT1, ITGAL, TNF, TNFSF10, BCL2, IRF3, PTPRC, NDUFA2, F11R, OPRL1, SYK, SNRNP70, TREM1, TNFRSF6B, IL1B, KLRK1, MYD88,
FGF7, NLRP3, CD274, IL13RA1, ADAM17, MICB, IL15, HMGB1, IFNB1, PRTN3, IL2RA, SAMHD1, GATA2, SIGLEC1, HAVCR2, DIP2A, CYTH1, IL13, TNFSF12, INHBA, IL27, NAMPT, ADAM10, DEFB1, NOD2,
ITGA4, TLR4, IL10, CTLA4, EPCAM, IL23A, FAS, NCS1, CCR5, CD33, FCGR3A, LY96, PLAUR, CD180, IFNA1, NR1H2, CD200R1, CD14, CCR2, IL12B, CALCA
